# male meiotic nuclear division

Organism: Caenorhabditis elegans
Source: Gene Ontology annotations
Aspect: biological process
Evidence codes: IMP mutant phenotype

A cell cycle process by which the cell nucleus divides as part of a meiotic cell cycle in the male germline.

Genes annotated directly (4):
- mek-1 (Dual specificity mitogen-activated protein kinase kinase mek-1): involved in, IMP PMID:15116070
- spch-1 (SPerm CHromatin enriched): involved in, IMP PMID:16943775
- kgb-1 (GLH-binding kinase 1): involved in, IMP PMID:12435362
- puf-8 (PUM-HD domain-containing protein): involved in, IMP PMID:12546787

Further genes annotated to more specific terms (12):
- C09H5.7 (Serine/threonine-protein phosphatase)
- F25B3.4 (Serine/threonine-protein phosphatase)
- F52H3.6 (Serine/threonine-protein phosphatase)
- gsp-3 (Serine/threonine-protein phosphatase PP1-gamma)
- gsp-4 (Serine/threonine-protein phosphatase PP1-delta)
- meic-1 (Gamma-tubulin complex component)
- pph-1 (Serine/threonine-protein phosphatase)
- smz-1 (PDZ domain-containing protein)
- smz-2 (PDZ domain-containing protein)
- spe-6 (Serine/threonine-protein kinase spe-6)
- T16G12.7 (Serine/threonine-protein phosphatase)
- ZK354.9 (Serine/threonine-protein phosphatase)

Identifier: GO:0007140
Parent terms: is a meiotic nuclear division; part of male gamete generation
Child terms with annotated genes: male meiosis chromosome segregation (11); male meiosis I (1)
